cap mesenchyme (part 2 of 2)
Mus musculus, Alliance of Genome Resources curated wild-type expression

Identifier: EMAPA:27621
Parent terms: is a urinary system mesenchyme; part of metanephros; part of metanephric mesenchyme; part of nephrogenic zone
Aspect: anatomical structure

Genes expressed here, continued:
- CJ186046Rik: (TS23, RNA in situ)
- Zfp639: (TS23, RNA in situ)
- Xiap: (TS23, RNA in situ)
- Elavl1: (TS23, RNA in situ)
- Mafb: (TS27, RNA in situ)
- Kmt2e: (TS23, RNA in situ); (TS23, RNA in situ) PMID:21386911
- Bax: (TS23, RNA in situ)
- Ebf2 (early B cell factor 2): (TS23, RNA in situ)
- Tsc22d1 (TSC22 domain family, member 1): (TS23, RNA in situ)
- Rhoa: (TS20, RNA in situ)
- Ldb1 (LIM domain binding 1): (TS23, RNA in situ)
- Zfy1: (TS23, RNA in situ)
- Csnk1g2: (TS23, RNA in situ) PMID:21267068; (TS23, RNA in situ)
- Elk4: (TS23, RNA in situ); (TS27, RNA in situ)
- Zfp277: (TS23, RNA in situ)
- Zik1: (TS23, RNA in situ)
- Hoxa11: (TS23, RNA in situ)
- Meox1: (TS23, RNA in situ)
- Plag1: (TS23, RNA in situ)
- Gna11: (TS23, RNA in situ)
- Chst2: (TS23, RNA in situ)
- Zbtb38: (TS23, RNA in situ)
- Pknox1: (TS23, RNA in situ)
- Nr6a1: (TS23, RNA in situ)
- Akt1 (Akt serine/threonine kinase 1): (TS23, RNA in situ)
- Etv6: (TS23, RNA in situ)
- Trak2: (TS23, RNA in situ)
- Runx1: (TS23, RNA in situ)
- Zfp623: (TS23, RNA in situ)
- Cog2: (TS23, RNA in situ)
- Dmrta1: (TS23, RNA in situ)
- Foxs1: (TS23, RNA in situ)
- Ssrp1: (TS23, RNA in situ)
- Cop1: (TS23, RNA in situ)
- Tfam: (TS23, RNA in situ)
- Zbtb24 (zinc finger and BTB domain containing 24): (TS23, RNA in situ)
- Msrb1 (methionine sulfoxide reductase B1): (TS23, RNA in situ)
- Fbxo11: (TS23, RNA in situ)
- Nsd1 (nuclear receptor-binding SET-domain protein 1): (TS23, RNA in situ)
- Cd24a: (TS21, RNA in situ); (TS20, RNA in situ) PMID:21491542; 1 more
- Fzd3: (TS19, RNA in situ) PMID:30978219; (TS23, RNA in situ) PMID:21267068
- Rnf10 (ring finger protein 10): (TS23, RNA in situ)
- Zeb1: (TS23, RNA in situ)
- Sigmar1: (TS23, RNA in situ)
- Tes (testin LIM domain protein): (TS23, RNA in situ)
- Mfge8 (milk fat globule EGF and factor V/VIII domain containing): (TS23, RNA in situ)
- Ms4a6b: (TS23, RNA in situ)
- Hes7: (TS23, RNA in situ)
- 5730407O05Rik: (TS23, RNA in situ)
- Mga: (TS23, RNA in situ)
- Trip4: (TS23, RNA in situ)
- Taf1 (TATA-box binding protein associated factor 1): (TS23, RNA in situ)
- 9230104K21Rik: (TS23, RNA in situ) PMID:21386911
- Elk1: (TS23, RNA in situ)
- Irf5: (TS23, RNA in situ)
- Phc1: (TS23, RNA in situ); (TS20, RNA in situ)
- Smarcc2: (TS23, RNA in situ)
- Trim39: (TS23, RNA in situ)
- Rai14: (TS23, RNA in situ)
- Zfp446: (TS23, RNA in situ)
- Qrich1 (glutamine-rich 1): (TS23, RNA in situ)
- Nrf1: (TS23, RNA in situ)
- Zfhx2: (TS23, RNA in situ)
- Ahr: (TS23, RNA in situ)
- Klhl26: (TS23, RNA in situ)
- Zfx: (TS23, RNA in situ)
- Neurod6: (TS23, RNA in situ)
- Trim30a: (TS23, RNA in situ)
- Rtn4 (reticulon 4): (TS23, RNA in situ)
- Hoxc5: (TS23, RNA in situ)
- Macf1: (TS23, RNA in situ)
- Timm8a1: (TS23, RNA in situ)
- H2-DMa (histocompatibility 2, class II, locus DMa): (TS23, RNA in situ)
- Brca1: (TS23, RNA in situ)
- Ccl27a: (TS23, RNA in situ)
- Birc3: (TS23, RNA in situ)
- Zxdb: (TS23, RNA in situ)
- Nfe2l1: (TS23, RNA in situ)
- Zfp687: (TS23, RNA in situ)
- Zhx1: (TS23, RNA in situ)
- Ano1: (TS23, RNA in situ)
- Lztr1: (TS23, RNA in situ)
- Rab11a: (TS27, immunohistochemistry) PMID:27542690
- Taf4b: (TS23, RNA in situ)
- Zfp626: (TS23, RNA in situ)
- Bud31: (TS23, RNA in situ)
- Rnf44: (TS23, RNA in situ)
- Sgip1 (SH3-domain GRB2-like (endophilin) interacting protein 1): (TS23, RNA in situ)
- Klhl9: (TS23, RNA in situ)
- Dusp6: (TS23, RNA in situ)
- Dlx1: (TS23, RNA in situ)
- Sox6: (TS23, RNA in situ)
- Tcf3: (TS23, RNA in situ)
- Tle5 (TLE family member 5, transcriptional modulator): (TS23, RNA in situ) PMID:21267068
- Kremen1: (TS23, RNA in situ) PMID:21267068
- Trim44: (TS27, RNA in situ)
- Mllt10 (myeloid/lymphoid or mixed-lineage leukemia; translocated to, 10): (TS23, RNA in situ)
- Daxx: (TS23, RNA in situ)
- Dock5: (TS23, RNA in situ)
- Dnph1: (TS23, RNA in situ)
- Eya3: (TS23, RNA in situ)
- Mafg (Maf bZIP transcription factor G): (TS23, RNA in situ)
- Zfp94: (TS23, RNA in situ)
- Smarcd1: (TS23, RNA in situ)
- Rfng: (TS23, RNA in situ)
- Mnt: (TS23, RNA in situ)
- Rnf14: (TS23, RNA in situ)
- Zpr1 (ZPR1 zinc finger): (TS23, RNA in situ)
- Sppl2a: (TS23, RNA in situ)
- Hdac2: (TS23, RNA in situ)
- Mterf3: (TS23, RNA in situ)
- Zfp62: (TS23, RNA in situ)
- S1pr3: (TS21, RNA in situ)
- Zfp526: (TS23, RNA in situ)
- Rela: (TS23, RNA in situ)
- Zfp92: (TS23, RNA in situ)
- Cops5: (TS23, RNA in situ)
- Amfr: (TS23, RNA in situ)
- Zfp825: (TS23, RNA in situ)
- Bach1: (TS23, RNA in situ)
- Onecut1: (TS23, RNA in situ)
- Ikzf3: (TS23, RNA in situ)
- Pja1: (TS20, RNA in situ)
- Gas1: (TS26, RNA in situ)
- Neurod4: (TS23, RNA in situ)
- Msx1: (TS20, RNA in situ)
- Pax8: (TS23, RNA in situ)
- Zfp318: (TS23, RNA in situ)
- Dlx3: (TS23, RNA in situ)
- Tpm2: (TS23, RNA in situ)
- Cops3: (TS23, RNA in situ)
- Pcgf1: (TS23, RNA in situ)
- Sf1: (TS23, RNA in situ)
- Mrto4: (TS23, RNA in situ)
- Chd8: (TS20, RNA in situ) PMID:30277262; (TS22, RNA in situ) PMID:30277262; 1 more
- Phf2: (TS23, RNA in situ)
- Zfp764: (TS23, RNA in situ)
- Wnt16: (TS23, RNA in situ)
- Mfap2: (TS23, RNA in situ)
- Naip2: (TS23, RNA in situ)
- Dpf2: (TS23, RNA in situ)
- Litaf: (TS23, RNA in situ)
- Ptn: (TS23, RNA in situ)
- Myl9: (TS21, RNA in situ)
- Grina: (TS23, RNA in situ)
- Bmp3: (TS23, RNA in situ)
- Plagl2: (TS27, RNA in situ)
- Mybbp1a (MYB binding protein (P160) 1a): (TS23, RNA in situ)
- Sra1: (TS23, RNA in situ)
- Zfp410: (TS23, RNA in situ)
- Ubtf: (TS23, RNA in situ)
- Hoxc9: (TS23, RNA in situ)
- Mpnd: (TS23, RNA in situ)
- Sphk2: (TS23, RNA in situ)
- Esrp2: (TS23, RNA in situ)
- Gria4 (glutamate receptor, ionotropic, AMPA4 (alpha 4)): (TS21, RNA in situ); (TS23, RNA in situ)
- Foxj1: (TS23, RNA in situ)
- Prrx2: (TS23, RNA in situ)
- Gsx2: (TS23, RNA in situ)
- Phf23: (TS23, RNA in situ)
- Pbx3: (TS21, RNA in situ) PMID:16434237
- Zfp516: (TS23, RNA in situ)
- Nr1i3: (TS23, RNA in situ)
- Gzf1: (TS23, RNA in situ)
- Tst: (TS23, RNA in situ)
- Mixl1: (TS23, RNA in situ)
- Hif1a: (TS23, RNA in situ)
- Myog: (TS23, RNA in situ)
- Limd1: (TS23, RNA in situ)
- Phb2: (TS23, RNA in situ)
- Zfp90: (TS23, RNA in situ)
- Kdm4b: (TS23, RNA in situ)
- Wasf3 (WASP family, member 3): (TS27, RNA in situ) PMID:29449449; (TS23, RNA in situ) PMID:29449449
- Foxo3 (forkhead box O3): (TS23, RNA in situ)
- Nr2c2: (TS23, RNA in situ)
- Zcchc14: (TS23, RNA in situ)
- Gtf2h2: (TS23, RNA in situ)
- Pid1: (TS23, RNA in situ)
- Podxl2: (TS27, immunohistochemistry) PMID:27542690
- Etv3: (TS23, RNA in situ)
- Alx1: (TS23, RNA in situ)
- Dnmt1: (TS23, RNA in situ) PMID:30518531
- Bbx: (TS20, RNA in situ) PMID:24550112; (TS23, RNA in situ)
- Mdk: (TS23, RNA in situ)
- Rad18: (TS27, RNA in situ)
- Zfp263: (TS23, RNA in situ)
- Arid2: (TS23, RNA in situ)
- Gfra1: (TS21, knock-in reporter) PMID:23542432; (TS27, knock-in reporter) PMID:23542432; 1 more
- Rock2: (TS23, RNA in situ)
- Cebpg: (TS23, RNA in situ)
- Arf1: (TS23, RNA in situ)
- Nr4a3: (TS23, RNA in situ)
- Sp2: (TS23, RNA in situ)
- Ddr1: (TS23, RNA in situ)
- Cnbp: (TS23, RNA in situ); (TS20, RNA in situ)
- Nr4a2: (TS23, RNA in situ)
- Sox12: (TS23, RNA in situ)
- Cdh1: (TS21, immunohistochemistry) PMID:3902535
- Kat7: (TS23, RNA in situ)
- Sema3f: (TS23, RNA in situ)
- Pgr: (TS23, RNA in situ)
- Irx3: (TS21, RNA in situ) PMID:11520674
- Ltbp1: (TS23, RNA in situ)
- Zfp281: (TS23, RNA in situ)
- Atf5: (TS23, RNA in situ)
- Mef2d: (TS23, RNA in situ)
- Smarcal1: (TS23, RNA in situ)
- Cops4: (TS23, RNA in situ)
- Pgf (placental growth factor): (TS23, RNA in situ) PMID:21386911; (TS23, RNA in situ)
- Mmp14: (TS21, immunohistochemistry) PMID:9648071
- Cited1: (TS20, immunohistochemistry) PMID:17615577; (TS20, immunohistochemistry) PMID:23201013; 16 more
- Zfp358: (TS23, RNA in situ)
- Ppbp (pro-platelet basic protein): (TS23, RNA in situ)
- Maz: (TS23, RNA in situ)
- Cic: (TS23, RNA in situ)
- Zfp780b: (TS23, RNA in situ)
- Foxi2: (TS23, RNA in situ)
- Zfp319: (TS23, RNA in situ)
- Zfp354b: (TS23, RNA in situ)
- Enc1: (TS21, RNA in situ)
- Pias1: (TS23, RNA in situ)
- Tab1: (TS23, RNA in situ)
- Paics: (TS20, RNA in situ)
- Arl2bp (ADP-ribosylation factor-like 2 binding protein): (TS20, RNA in situ)
- Ogfrl1: (TS23, RNA in situ)
- Cpsf4: (TS23, RNA in situ)
- Tbx6: (TS23, RNA in situ)
- Foxn2: (TS23, RNA in situ)
- Wnt4: (TS23, RNA in situ) PMID:21267068; (TS27, RNA in situ) PMID:21963425; 2 more
- Zc3h6: (TS23, RNA in situ)
- Mrtfb (myocardin related transcription factor B): (TS23, RNA in situ)
- Zfp612 (zinc finger protein 612): (TS23, RNA in situ)
- Dcun1d3: (TS23, RNA in situ)
- Cbfa2t2: (TS23, RNA in situ)
- Trhr2 (thyrotropin releasing hormone receptor 2): (TS23, RNA in situ)
- Sncaip: (TS23, RNA in situ); (TS23, RNA in situ) PMID:21386911
- Cebpb: (TS23, RNA in situ)
- Gtf2h3: (TS23, RNA in situ)
- Morf4l2: (TS23, RNA in situ)
- Fyttd1: (TS20, RNA in situ)
- Sqstm1: (TS23, RNA in situ)
- Baz2b: (TS23, RNA in situ)
- Gtf2h4: (TS23, RNA in situ)
- Ing5: (TS23, RNA in situ)
- Eed: (TS23, RNA in situ)
- Gsc: (TS23, RNA in situ)
- Meis1: (TS27, immunohistochemistry); (TS23, RNA in situ); 1 more
- Sst: (TS23, RNA in situ)
- Cacnb4: (TS23, RNA in situ)
- Zfp472: (TS23, RNA in situ)
- Zdhhc2: (TS23, RNA in situ)
- Gulp1: (TS21, RNA in situ)
- Zfand5: (TS23, RNA in situ)
- Brd4: (TS23, RNA in situ)
- Brd3: (TS23, RNA in situ)
- Uhrf1: (TS23, RNA in situ)
- Sart1: (TS23, RNA in situ)
- Timm9: (TS23, RNA in situ)
- Ikbkb (inhibitor of kappaB kinase beta): (TS23, RNA in situ)
- D17H6S56E-5: (TS23, RNA in situ)
- Fus: (TS23, RNA in situ)
- Hmgb2: (TS23, RNA in situ)
- Grin2c: (TS23, RNA in situ)
- Hoxd10: (TS23, RNA in situ)
- Zfp426: (TS23, RNA in situ)
- Bfar: (TS23, RNA in situ)
- Irx2 (Iroquois homeobox 2): (TS21, RNA in situ) PMID:11520674
- Foxk2: (TS23, RNA in situ)
- Sp3: (TS23, RNA in situ)
- Per1: (TS23, RNA in situ)
- Eif5: (TS23, RNA in situ)
- Zfp51: (TS23, RNA in situ)
- Zfp169: (TS23, RNA in situ)
- Tsc22d4: (TS23, RNA in situ)
- Fgfr2: (TS20, RNA in situ) PMID:21128305
- Ddx21: (TS20, RNA in situ)
- Kctd5: (TS23, RNA in situ)
- Nsd3: (TS23, RNA in situ)
- Rag1: (TS23, RNA in situ)
- Ticam1: (TS23, RNA in situ)
- Rnf111: (TS23, RNA in situ)
- Emx2: (TS20, RNA in situ) PMID:18358465
- Adnp2: (TS23, RNA in situ)
- Zfp213: (TS23, RNA in situ)
- Rnf149: (TS23, RNA in situ)
- Tcf7l2: (TS23, RNA in situ)
- Hoxa6: (TS23, RNA in situ)
- Zfp143: (TS23, RNA in situ)
- Zfp346: (TS23, RNA in situ)
- Rnf40: (TS23, RNA in situ)
- Rara: (TS23, RNA in situ)
- A630001G21Rik (RIKEN cDNA A630001G21 gene): (TS23, RNA in situ)
- Wdfy2: (TS23, RNA in situ)
- Ssr1: (TS23, RNA in situ)
- Nras: (TS23, RNA in situ)
- Bclaf1 (BCL2-associated transcription factor 1): (TS23, RNA in situ)
- Zmat5: (TS23, RNA in situ)
- Drap1: (TS23, RNA in situ)
- Maml3 (mastermind like transcriptional coactivator 3): (TS23, RNA in situ)
- Brd2: (TS23, RNA in situ)
- Tbx1: (TS23, RNA in situ)
- Hes2: (TS23, RNA in situ)
- Kdm4a: (TS23, RNA in situ)
- Mef2b: (TS23, RNA in situ)
- Mier3 (MIER family member 3): (TS23, RNA in situ)
- Zfp282 (zinc finger protein 282): (TS23, RNA in situ)
- Rnf115: (TS23, RNA in situ)
- Zfp275: (TS23, RNA in situ)
- Lamtor3: (TS23, RNA in situ)
- Crkl: (TS23, RNA in situ)
- Six2: (TS22, immunohistochemistry) PMID:29596840; (TS22, immunohistochemistry) PMID:23201013; 40 more
- Thap4: (TS23, RNA in situ)
- Zfp513: (TS23, RNA in situ)
- Grb2: (TS23, RNA in situ)
- Irf9: (TS23, RNA in situ)
- Smurf2: (TS23, RNA in situ)
- Rnf5: (TS23, RNA in situ)
- Tomm20: (TS23, RNA in situ)
- Prickle2: (TS21, RNA in situ)
- Mapk8: (TS23, RNA in situ)
- Rbx1: (TS23, RNA in situ)
- Zfp661: (TS23, RNA in situ)
- Hmbox1: (TS23, RNA in situ)
- Runx2: (TS23, RNA in situ)
- Adam10: (TS23, RNA in situ)
- Ctnnbip1: (TS23, RNA in situ)
- Ing1: (TS23, RNA in situ)
- Creb1 (cAMP responsive element binding protein 1): (TS23, RNA in situ)
- Zbtb17: (TS23, RNA in situ)
- Neurl3: (TS23, RNA in situ)
- Hoxd3: (TS23, RNA in situ)
- Ensa: (TS23, RNA in situ)
- Rest: (TS25, immunohistochemistry) PMID:36130284; (TS23, RNA in situ)
- Dapl1: (TS23, RNA in situ) PMID:29449449; (TS27, RNA in situ) PMID:29449449
- Klf6 (Kruppel-like transcription factor 6): (TS23, RNA in situ)
- Zfp991: (TS23, RNA in situ)
- Srf: (TS23, RNA in situ)
- Gtf2e1: (TS23, RNA in situ)
- Cirsr: (TS23, RNA in situ)
- Taf5l: (TS23, RNA in situ)
- Tcf25: (TS23, RNA in situ)
- Mrpl24: (TS23, RNA in situ)
- Fgfr1: (TS23, RNA in situ)
- Rbpjl: (TS23, RNA in situ)
- Map2k6: (TS23, RNA in situ)
- M6pr: (TS23, RNA in situ)
- Rlim: (TS23, RNA in situ)
- Nell1: (TS23, RNA in situ)
- Tcf7: (TS23, RNA in situ) PMID:21267068
- Tmem11: (TS23, RNA in situ)
- Tmem68: (TS23, RNA in situ)
- Hdgf: (TS23, RNA in situ)
- Birc6: (TS23, RNA in situ)
- Arid5b: (TS23, RNA in situ)
- Hoxc10: (TS23, RNA in situ)
- Hand1: (TS23, RNA in situ)
- Wbp4: (TS23, RNA in situ)
- Zfyve9: (TS23, RNA in situ)
- Ndrg1: (TS23, RNA in situ)
- Dhcr7: (TS23, RNA in situ)
- Cxxc1: (TS23, RNA in situ)
- Dnm3os: (TS23, RNA in situ)
- Nuak1: (TS26, RNA in situ)
- Stab2: (TS23, RNA in situ)
- Tcea2: (TS23, RNA in situ)
- Egr2: (TS23, RNA in situ)
- Zfp397: (TS23, RNA in situ)
- Foxj3: (TS23, RNA in situ)
- Chd2: (TS22, RNA in situ) PMID:30277262
- Nfatc3: (TS23, RNA in situ)
- Lmcd1: (TS23, RNA in situ)
- Phip: (TS23, RNA in situ)
- Ash2l: (TS23, RNA in situ)
- Kazald1: (TS23, RNA in situ)
- Supt5: (TS23, RNA in situ)
- Zkscan16: (TS23, RNA in situ)
- Six5: (TS23, RNA in situ)
- Zfp462 (zinc finger protein 462): (TS23, RNA in situ)
- Eloa (elongin A): (TS23, RNA in situ)
- Hes3: (TS23, RNA in situ)
- Mki67: (TS23, RNA in situ)
- Zfp523: (TS23, RNA in situ)
- Chd4: (TS23, RNA in situ); (TS23, immunohistochemistry) PMID:23201013; 1 more
- Trim12c: (TS23, RNA in situ)
- Mynn: (TS23, RNA in situ)
- Ctdsp2 (CTD small phosphatase 2): (TS23, RNA in situ)
- Tfcp2: (TS23, RNA in situ)
- Gtf2a1 (general transcription factor II A, 1): (TS23, RNA in situ)
- Rcor3: (TS23, RNA in situ)
- Zfp688: (TS23, RNA in situ)
- Crym: (TS20, RNA in situ) PMID:21491542; (TS20, RNA in situ); 8 more
- Polr2i (polymerase (RNA) II (DNA directed) polypeptide I): (TS23, RNA in situ)
- Hmg20b: (TS23, RNA in situ)
- Timm13: (TS23, RNA in situ)
- Sall1: (TS22, immunohistochemistry) PMID:23201013; (TS22, immunohistochemistry) PMID:24440154; 4 more
- Six4: (TS23, RNA in situ)
- Zfp369: (TS23, RNA in situ)
- Paf1: (TS23, RNA in situ)
- Arfgap2 (ARF GTPase activating protein 2): (TS27, RNA in situ)
- Cldn1: (TS26, RNA in situ)
- Prdm15: (TS23, RNA in situ)
- Phf21a (PHD finger protein 21A): (TS23, RNA in situ)
- Mmrn1: (TS23, RNA in situ)
- Thap7: (TS23, RNA in situ)
- Peg3: (TS23, RNA in situ)
- Hmgb3: (TS23, RNA in situ)
- Ints12: (TS23, RNA in situ)
- Brd9: (TS23, RNA in situ)
- Rai1: (TS23, RNA in situ)
- Zfp27: (TS23, RNA in situ)
- Aff4: (TS23, RNA in situ)
- Atxn1: (TS23, RNA in situ)
- Srpra: (TS23, RNA in situ)
- Mdm2: (TS23, RNA in situ); (TS22, immunohistochemistry) PMID:24440154
- Zfp692: (TS23, RNA in situ)
- Zfp41: (TS23, RNA in situ)
- Baz1b: (TS23, RNA in situ)
- Isl2: (TS23, RNA in situ)
- Klf10: (TS23, RNA in situ)
- Nab1: (TS23, RNA in situ)
- Klf15: (TS23, RNA in situ)
- Ctnnb1: (TS23, RNA in situ) PMID:21267068; (TS21, immunohistochemistry) PMID:18358465; 1 more
- Col6a3: (TS23, RNA in situ)
- Med23: (TS23, RNA in situ)
- Trim33: (TS23, RNA in situ)
- Neurog1: (TS23, RNA in situ)
- Zfp384: (TS23, RNA in situ)
- Baz2a: (TS23, RNA in situ)
- Zbtb11: (TS23, RNA in situ)
- Wt1: (TS22, immunohistochemistry) PMID:35178390; (TS27, immunohistochemistry) PMID:29449453; 18 more
- Zfp553: (TS23, RNA in situ)
- Mta3: (TS23, RNA in situ)
- Zfp334: (TS23, RNA in situ)
- Zfpl1: (TS23, RNA in situ)
- Ltn1 (listerin E3 ubiquitin protein ligase 1): (TS23, RNA in situ)
- Cd200: (TS23, RNA in situ)
- Mybl1: (TS23, RNA in situ)
- Cenpb: (TS23, RNA in situ)
- Mtch2 (mitochondrial carrier 2): (TS20, RNA in situ)
- Rnf6: (TS23, RNA in situ)
- Capn6: (TS27, RNA in situ) PMID:29449449; (TS23, RNA in situ) PMID:29449449
- Zfp119a: (TS23, RNA in situ)
- Limk1: (TS23, RNA in situ)
- Dvl3: (TS23, RNA in situ) PMID:21267068
- Porcn: (TS23, RNA in situ)
- Smurf1: (TS23, RNA in situ)
- Sp6: (TS23, RNA in situ)
- Phtf1: (TS23, RNA in situ)
- Csnk1d: (TS23, RNA in situ)
- Exoc2: (TS23, RNA in situ)
- Zkscan8: (TS23, RNA in situ)
- Lgr6: (TS21, knock-in reporter) PMID:33848015; (TS19, knock-in reporter) PMID:33848015; 2 more
- Akap10: (TS23, RNA in situ)
- Runx3: (TS23, RNA in situ)
- Obox5: (TS23, RNA in situ)
- Taf9: (TS23, RNA in situ)
- Zkscan3: (TS23, RNA in situ)
- Tcf21 (transcription factor 21): (TS20, RNA in situ) PMID:9733105
- Mtap: (TS20, RNA in situ)
- Nid2: (TS23, RNA in situ)
- Zfp322a: (TS23, RNA in situ)
- Zfp106 (zinc finger protein 106): (TS23, RNA in situ)
- Stmn1: (TS23, RNA in situ)
- Strap: (TS23, RNA in situ)
- Trim3: (TS23, RNA in situ)
- Xbp1 (X-box binding protein 1): (TS23, RNA in situ)
- Zfp787: (TS23, RNA in situ)
- Rhox9: (TS23, RNA in situ)
- Mad2l1: (TS23, RNA in situ)
- Prkce: (TS23, RNA in situ)
- Fxyd6: (TS23, RNA in situ); (TS23, RNA in situ) PMID:18346943
- Atf2: (TS23, RNA in situ)
- Zfp467: (TS23, RNA in situ)
- Cdc42: (TS23, RNA in situ); (TS23, RNA in situ) PMID:21267068
- Hoxa11os: (TS23, RNA in situ)
- Stab1 (stabilin 1): (TS23, RNA in situ)
- Zfyve16 (zinc finger, FYVE domain containing 16): (TS23, RNA in situ)
- Mapk8ip3: (TS23, RNA in situ)
- Ei24: (TS23, RNA in situ)
- Foxn3: (TS23, RNA in situ)
- Hes6: (TS23, RNA in situ)
- Ing2: (TS23, RNA in situ)
- Ctdsp1: (TS23, RNA in situ)
- Map2k2: (TS23, RNA in situ)
- Pygo2: (TS26, immunohistochemistry) PMID:17425782; (TS23, RNA in situ) PMID:21267068
- Sox15: (TS23, RNA in situ)
- Tcf19: (TS23, RNA in situ)
- Gtf3a: (TS23, RNA in situ)
- Baz1a: (TS23, RNA in situ)
- Smarce1: (TS27, RNA in situ)
- Tbx10: (TS23, RNA in situ)
- Taf7: (TS23, RNA in situ)
- Pcnt (pericentrin (kendrin)): (TS20, RNA in situ)
- Zfp768: (TS23, RNA in situ)
- Elovl6: (TS23, RNA in situ)
- Ahctf1: (TS23, RNA in situ)
- Rps9: (TS21, RNA in situ)
- Mtf2: (TS23, RNA in situ)
- Bard1: (TS23, RNA in situ)
- Arsa: (TS23, RNA in situ)
- Sox4: (TS27, RNA in situ)
- Tomm6: (TS23, RNA in situ)
- Maml1: (TS23, RNA in situ)
- Smo: (TS23, RNA in situ)
- Trim47: (TS23, RNA in situ)
- Lama1: (TS20, RNA in situ)
- Tiam1: (TS23, RNA in situ)
- Lzts2: (TS23, RNA in situ) PMID:21949185
- Zmym3: (TS23, RNA in situ)
- Foxo4: (TS23, RNA in situ)
- Sgcg: (TS23, RNA in situ); (TS23, RNA in situ) PMID:19000842
- Rnf180: (TS23, RNA in situ)
- Smndc1: (TS23, RNA in situ)
- Adipor1: (TS23, RNA in situ)
- Hoxd4: (TS23, RNA in situ)
- Tbx19: (TS23, RNA in situ)
- Ciz1: (TS23, RNA in situ)
- E2f1: (TS23, RNA in situ)
- Uhrf2 (ubiquitin-like, containing PHD and RING finger domains 2): (TS23, RNA in situ)
- Zfp628: (TS23, RNA in situ)
- Srebf2: (TS23, RNA in situ)
- Pkig: (TS23, RNA in situ); (TS23, RNA in situ) PMID:18346943
- Id2: (TS23, RNA in situ)
- Tcf4: (TS23, RNA in situ)
- Dzip1: (TS23, RNA in situ)
- 4930555K19Rik: (TS23, RNA in situ)
- Glis1: (TS23, RNA in situ)
- Cdx1: (TS23, RNA in situ)
- Tsc22d3: (TS23, RNA in situ)
- Pgam1: (TS20, RNA in situ)
- Gpc3 (glypican 3): (TS23, RNA in situ)
- Chrnb2: (TS23, RNA in situ)
- Ncam1: (TS26, immunohistochemistry) PMID:10934015; (TS20, immunohistochemistry) PMID:11693299; 1 more
- Arpc1b: (TS21, RNA in situ)
- Rnf20 (ring finger protein 20): (TS23, RNA in situ)
- Ascl1: (TS23, RNA in situ)
- Ibtk (inhibitor of Bruton agammaglobulinemia tyrosine kinase): (TS23, RNA in situ)
- Foxc2: (TS23, RNA in situ); (TS23, immunohistochemistry) PMID:29449451
